PRSS48 (Homo sapiens): relations recorded in curated interaction databases

PRSS48 interacts with A4GNT (BioGRID) [PMID 33961781]; PDF (BioGRID) [PMID 33961781]; TRIM68 (IntAct/BioGRID) [PMID 26186194, 28514442, 33961781]; UBXN2B (BioGRID) [PMID 33961781].